Organism: Mus musculus
Source: Alliance of Genome Resources curated wild-type expression
Aspect: anatomical structure

Genes expressed here (78):
- Als2 (alsin Rho guanine nucleotide exchange factor): (TS28, knock-in reporter) PMID:15686953
- Gpr12 (G-protein coupled receptor 12): (TS28, RNA in situ) PMID:12574419
- Tub (TUB bipartite transcription factor): (TS28, RNA in situ) PMID:9700199
- Inka2 (inka box actin regulator 2): (TS28, RNA in situ) PMID:26292052
- Lgr4 (leucine-rich repeat-containing G protein-coupled receptor 4): (TS28, RNA in situ) PMID:37651925
- Foxo6 (forkhead box O6): (TS28, RNA in situ) PMID:12857750; (TS28, RNA in situ) PMID:16326148
- Elmo1 (engulfment and cell motility 1): (TS28, RNA in situ) PMID:31521773
- Fstl1 (follistatin-like 1): (TS28, RNA in situ) PMID:19595790
- Adam11 (a disintegrin and metallopeptidase domain 11): (TS28, RNA in situ) PMID:12088751
- Satb2 (special AT-rich sequence binding protein 2): (TS28, immunohistochemistry) PMID:41165867
- Wfs1 (wolframin ER transmembrane glycoprotein): (TS28, RNA in situ) PMID:24694561; (TS27, RNA in situ) PMID:24694561
- Lingo1 (leucine rich repeat and Ig domain containing 1): (TS27, immunohistochemistry) PMID:18186492; (TS28, immunohistochemistry) PMID:18186492
- Slc29a4 (solute carrier family 29 (nucleoside transporters), member 4): (TS28, RNA in situ) PMID:17408864
- Usp8 (ubiquitin specific peptidase 8): (TS27, immunohistochemistry) PMID:20633544
- Prss12 (serine protease 12 neurotrypsin (motopsin)): (TS28, RNA in situ) PMID:10095086
- Pvalb (parvalbumin): (TS28, immunohistochemistry) PMID:33100228
- Cpa6 (carboxypeptidase A6): (TS28, RNA in situ) PMID:15950771
- Sema4f (sema domain, immunoglobulin domain (Ig), TM domain, and short cytoplasmic domain): (TS28, RNA in situ) PMID:21945643
- Sez6 (seizure related gene 6): (TS27, RNA in situ) PMID:12351182
- Cox6a2 (cytochrome c oxidase subunit 6A2): (TS28, immunohistochemistry) PMID:34838304
- Nefm (neurofilament, medium polypeptide): (TS27, immunohistochemistry) PMID:38238293
- Ptprk (protein tyrosine phosphatase receptor type K): (TS28, RNA in situ) PMID:9510027
- Lgr6 (leucine-rich repeat-containing G protein-coupled receptor 6): (TS28, RNA in situ) PMID:37651925
- Rai1 (retinoic acid induced 1): (TS28, RNA in situ) PMID:7476016
- Adcy8 (adenylate cyclase 8): (TS28, RNA in situ) PMID:15844169
- Ptpru (protein tyrosine phosphatase receptor type U): (TS28, RNA in situ) PMID:9510027
- Rbfox3 (RNA binding protein, fox-1 homolog (C. elegans) 3): (TS27, immunohistochemistry) PMID:38238293
- Htr1a (5-hydroxytryptamine (serotonin) receptor 1A): (TS27, RNA in situ) PMID:16824687
- Bhlhe22 (basic helix-loop-helix family, member e22): (TS27, RNA in situ) PMID:12175497
- Camk2n1 (calcium/calmodulin-dependent protein kinase II inhibitor 1): (TS27, RNA in situ) PMID:20693275
- Mirlet7d (microRNA let7d): (TS27, RNA in situ) PMID:31653921
- Eva1c (eva-1 homolog C): (TS27, immunohistochemistry) PMID:24040182
- Mllt3 (myeloid/lymphoid or mixed-lineage leukemia; translocated to, 3): (TS27, RNA in situ) PMID:19000783
- Slc30a3 (solute carrier family 30 (zinc transporter), member 3): (TS28, RNA in situ) PMID:12401442; (TS27, RNA in situ) PMID:12401442
- Slc6a4 (solute carrier family 6 (neurotransmitter transporter, serotonin), member 4): (TS28, immunohistochemistry) PMID:19625505
- Tbr1 (T-box brain transcription factor 1): (TS28, immunohistochemistry) PMID:41165867
- Npy1r (neuropeptide Y receptor Y1): (TS28, RNA in situ) PMID:9722158
- Capn5 (calpain 5): (TS28, knock-in reporter)
- Elmo3 (engulfment and cell motility 3): (TS28, RNA in situ) PMID:31521773
- Timeless (timeless circadian clock 1): (TS28, RNA in situ) PMID:9891984
- Cux1 (cut-like homeobox 1): (TS28, RNA in situ) PMID:15452856
- Sebox (SEBOX homeobox): (TS28, RNA in situ) PMID:10922053
- Ric8a (RIC8 guanine nucleotide exchange factor A): (TS28, knock-in reporter) PMID:12971991
- Sfrp1 (secreted frizzled-related protein 1): (TS27, RNA in situ) PMID:11731256; (TS28, RNA in situ) PMID:11731256
- Med1 (mediator complex subunit 1): (TS28, RNA in situ) PMID:12270043
- Dscam (DS cell adhesion molecule): (TS27, RNA in situ) PMID:12051741
- Lsamp (limbic system-associated membrane protein): (TS28, RNA in situ) PMID:24633737; (TS28, RNA in situ) PMID:9221918
- Elmo2 (engulfment and cell motility 2): (TS28, RNA in situ) PMID:31521773
- Bsg (basigin): (TS28, RNA in situ) PMID:9572580
- Epha4 (Eph receptor A4): (TS28, immunohistochemistry) PMID:14516691; (TS27, immunohistochemistry) PMID:14516691
- Grn (granulin): (TS28, knock-in reporter) PMID:20737593; (TS28, immunohistochemistry) PMID:20737593
- Tnk2 (tyrosine kinase, non-receptor, 2): (TS27, RNA in situ) PMID:16750431; (TS28, RNA in situ) PMID:16750431
- Dmrt2 (doublesex and mab-3 related transcription factor 2): (TS28, RT-PCR) PMID:41165867; (TS28, RNA in situ) PMID:41165867; 1 more
- Cygb (cytoglobin): (TS28, RNA in situ) PMID:16899760
- Epha5 (Eph receptor A5): (TS28, RNA in situ) PMID:9221918; (TS28, knock-in reporter) PMID:19326470; 1 more
- Sst (somatostatin): (TS28, immunohistochemistry) PMID:34838304
- Gfra4 (glial cell line derived neurotrophic factor family receptor alpha 4): (TS28, RNA in situ) PMID:10958791
- Nrgn (neurogranin): (TS27, RNA in situ) PMID:20693275
- Rspo1 (R-spondin 1): (TS28, RNA in situ) PMID:37651925
- Zfpm2 (zinc finger protein, multitype 2): (TS27, immunohistochemistry) PMID:27321927; (TS28, immunohistochemistry) PMID:27321927
- Nrp2 (neuropilin 2): (TS27, RNA in situ) PMID:9331348
- Dpysl2 (dihydropyrimidinase-like 2): (TS28, immunohistochemistry) PMID:9555025
- Aff2 (AF4/FMR2 family, member 2): (TS28, RNA in situ) PMID:9467002
- Emx1 (empty spiracles homeobox 1): (TS28, RNA in situ) PMID:8743751; (TS27, RNA in situ) PMID:8743751
- Tmeff1 (transmembrane protein with EGF-like and two follistatin-like domains 1): (TS28, RNA in situ) PMID:11025219
- Nfil3 (nuclear factor, interleukin 3, regulated): (TS28, knock-in reporter) PMID:19995955
- Epop (elongin BC and polycomb repressive complex 2 associated protein): (TS28, RNA in situ) PMID:23180766
- Cux2 (cut-like homeobox 2): (TS28, RNA in situ) PMID:15452856
- Lrrk2 (leucine-rich repeat kinase 2): (TS28, RNA in situ) PMID:20403420
- Mecp2 (methyl CpG binding protein 2): (TS27, RNA in situ) PMID:15780747
- Shh (sonic hedgehog signaling molecule): (TS27, RNA in situ) PMID:11748155; (TS28, RNA in situ) PMID:11748155
- Ptprm (protein tyrosine phosphatase receptor type M): (TS28, RNA in situ) PMID:9510027
- Cul5 (cullin 5): (TS28, knock-in reporter) PMID:30269386; (TS27, knock-in reporter) PMID:30269386
- Bcl11b (B cell leukemia/lymphoma 11B): (TS28, immunohistochemistry) PMID:41165867
- Rspo2 (R-spondin 2): (TS28, RNA in situ) PMID:37651925
- Hrk (harakiri, BCL2 interacting protein (contains only BH3 domain)): (TS28, RNA in situ) PMID:9555074
- Podxl (podocalyxin-like): (TS28, RNA in situ) PMID:15661640; (TS27, RNA in situ) PMID:15661640
- Rspo3 (R-spondin 3): (TS28, RNA in situ) PMID:37651925

Structure: cingulate cortex
Identifier: EMAPA:35242
Parent terms: part of anterior medial cortex
